Organism: Homo sapiens
Source: ChEA3 tissue library, lung
Content: genes co-expressed with the factor in samples of this tissue

Co-expressed genes (300):
ZNF528, ZNF610, ZNF677, ZNF334, ZKSCAN1, ZNF43, ZNF616, ZNF418, ZSCAN18, ZNF606, SOX5, ZNF814, GRIK4, ZNF354C, IL17RD, IZUMO1, THOC5, TTYH1, ZNF841, CTD-2245F17.3, PBX1, ZNF264, CCDC14, ARHGAP28, ZNF681,
ZNF714, IRAK1BP1, PTGR2, SLC4A8, HACE1, USP48, BOD1L1, GHR, ZNF730, NREP, FADS6, DCAF16, AC004953.1, FREM1, ZNF736, ZNF667, TFDP2, RP11-648O15.1, RGS7BP, WNK3, ZNF76, TCAM1P, CELP, DNAJC16, ZNF532,
EIF2AK2, ZNF329, ZNF880, APCDD1, DYNLL1P7, TMEM108, GNAI3, PEG3, ZNF253, RP11-367G18.2, CTC-425K20.1, FARP1, ZNF439, ZNF83, RPS15AP11, ZNF514, RPL21P42, TASOR, KCNN2, ZNF544, CRISPLD1, POU2F1, PTPRD, PLP1, MMP16,
SPATS2, PCGF3, THAP3, ROPN1, CLIC4P1, PTK7, ZNF676, ZNF684, ZNF350, PRR27, AC073065.3, C19orf44, ZNF300, RPL21P66, PCDHB15, LYRM2, ARMCX2, TCEAL3, GAL3ST4, NYNRIN, MYCBPAP, ZNF711, ADGRB3, TRIL, GLP1R,
PPP1R1B, BNIP3P24, FAT4, LMO4, ZNF542P, CTD-2550O8.5, CTD-2331H12.8, TET1, CLPSL1, ZNF426, EPHB3, RP4-655L22.4, PRLR, PLEKHD1, MEX3A, OXGR1, ELF5, RWDD4P1, ZNF738, GTF2IP7, SMAD9, ANKRD11, MED28, SMTNL2, CEP192,
SOX10, HYDIN2, BTBD10P1, C12orf43, RP11-478C6.6, SPTSSB, ZNF525, ZNF234, IZUMO2, SFRP1, ITGA9, NSUN5P1, RP11-339B9.1, PIEZO2, FMC1, RP11-203F10.6, COL24A1, ZNF732, SHCBP1L, SULT1E1, PRKD3, STAB2, ZNF559-ZNF177, MTND4P30, GRHL1,
COL21A1, RSPO2, VCAN, NPY1R, OR2B8, MEOX2, FAM153CP, VANGL2, CREB3L4, CTD-3214H19.12, IPO5P1, RUNX1T1, FAM3D, OTUD6A, TEX15, EFNB3, RASGEF1C, APBA1, TESMIN, ZNF8, RP11-60C6.6, OR8G3, GCM2, PRELID3BP4, ZDHHC24,
ZKSCAN8, ZNF490, RP11-611L7.2, ZMYM2, CLDN10, ROBO2, SPDYE1, RP11-276H19.4, WASH5P, ZNF704, OR13Z1P, RP11-22C11.1, AACSP1, CHRM3, ATAT1, SYNGAP1, NUFIP1P1, ZNF608, AC090154.1, OR8D1, CTC-539A10.7, ZNF320, EGFEM1P, PNPLA5, HOXC12,
AQP5, ZNF454, SOX8, RP11-108N13.1, TDRD5, RP11-737O24.3, RPL21P126, OR7E156P, TMEM132C, ZIK1, TMSB15B, TP53BP1, DZIP1, CYCSP4, RP11-23E10.4, NAALAD2, BARX2, MUM1, RP11-427G18.1, ZNF727, ZDHHC14, OR51V1, RP11-23A22.1, EIF4A3P1, RP11-359P18.7,
AC013474.4, CNN2P11, ADGRA3, ATG3P1, NFIB, ERVV-2, ZNF662, ZNF229, AL133244.1, BCRP8, TNFRSF19, TRGVB, CLUL1, ROPN1B, GJC1, ZNF736P11Y, RCN1P1, NCOA6, STARD6, NUDT3, ABRAXAS1, BNIP3P33, ANKRD30BP3, RP11-226E21.4, ZNF844,
SCMH1, CNTN3, ZNF785, IPO7P2, ZNF432, PLK5, VHL, RPS24P18, ZNF559, TXNP2, AC010287.1, RGS22, ZSCAN12, ZNF423, PLEKHG4B, ZNF200, ZNF225, PHKBP1, CT45A8, ZFP28, PYDC1, TRIM24, NKAPD1, ZNF626, SMC1B,
DGKE, CH17-140K24.5, ELAPOR1, SREK1IP1, RPS7P3, FREM2, IL17B, EPHA7, CATSPERT, ZNF726, PBRM1, FOXC1, GSTM2, ZEB1, KRT33A, RP11-690G19.4, HPS4, CALML5, SLC2A11, UNC5C, FDCSP, AGBL1, ERCC6, GABRR1, WNT9B

Transcription factor: ZNF135 (zinc finger protein 135)
